negative regulation of protein localization to cell leading edge (GO:1905872)
Mus musculus, miEAA, GO Annotations indirect mature

microRNAs (11):
- mmu-miR-706
- mmu-miR-709
- mmu-miR-292a-5p
- mmu-miR-298-5p
- mmu-miR-532-5p
- mmu-miR-10b-5p
- mmu-miR-10a-5p
- mmu-miR-290a-5p
- mmu-miR-339-5p
- mmu-miR-511-5p
- mmu-miR-3079-5p
